(S)-2-hydroxy-acid oxidase activity
Escherichia coli K-12, Gene Ontology annotations

Catalysis of the reaction: (S)-2-hydroxy-acid + O2 = 2-oxo acid + H2O2.

Identifier: GO:0003973
Parent terms: is a oxidoreductase activity, acting on the CH-OH group of donors, oxygen as acceptor
Aspect: molecular function
Evidence codes: IEA electronic annotation

Genes annotated directly (1):
- glcD (glycolate dehydrogenase, predicted FAD-linked subunit): enables, IEA
